Transcription factor: NFYB (nuclear transcription factor Y subunit beta) (part 1 of 3)
Species: Homo sapiens
Database: UniBind robust binding sites
Method: ChIP-seq peaks with a well-placed motif match, within 1000 bases of a transcription start site; from most of the collection's experiments

Genes with a site, most supported first (5768):
LINC01409, ENSG00000291215, ISG15, HES4, AGRN, SDF4, B3GALT6, INTS11, CPTP, CCNL2, MRPL20-AS1, ATAD3B, LOC124903825, TPRG1L, AL513320.1, WRAP73, C1orf174, LINC01134, ENSG00000233304, KCNAB2, NPHP4, GPR153, ZBTB48, CAMTA1, ENSG00000237436,
PER3, ERRFI1, ENSG00000238290, RERE, SLC25A33, TMEM201, CTNNBIP1, LZIC, NMNAT1, AL357140.2, UBE4B, KIF1B, PGD, SRM, MTOR, AL031291.1, RNU5E-1, AL021155.5, RNU5E-4P, MIIP, PRDM2, KAZN-AS1, FHAD1, SPATA21, PADI3,
ALDH4A1, CAPZB, DDOST, HP1BP3, ECE1, HNRNPR, ZNF436, ZNF436-AS1, ASAP3, FUCA1, PNRC2, STPG1, SRRM1, AL445648.1, SYF2, AL031432.4, RHCE, MACO1, MAN1C1, STMN1, MIR3917, PDIK1L, CEP85, SH3BGRL3, UBXN11,
HMGN2, RPS6KA1, NUDC, TENT5B, WDTC1, ENSG00000224311, GPR3, WASF2, RPA2, AL353622.2, SESN2, EPB41, LINC01756, LINC01778, SNRNP40, ZCCHC17, PEF1, ENSG00000235790, AC114488.3, PTP4A2, LOC128031832, TXLNA, HDAC1, RBBP4, TSLIG1,
NHSL3, AK2, AZIN2, PHC2, ZSCAN20, SMIM12, SFPQ, NCDN, KIAA0319L, CLSPN, AGO1, MNMIP1, MRPS15, CDCA8, MTF1, POU3F1, MIR3659HG, RRAGC, RRAGC-DT, BMP8A, BMP8B, LOC101929536, SMAP2, NFYC, ENSG00000272145,
CITED4, CTPS1, ENSG00000204060, RIMKLA, YBX1, ENSG00000285728, ZNF691, ZNF691-DT, ENSG00000288955, SLC2A1, SLC2A1-DT, CDC20, CDC20-DT, ELOVL1, ENSG00000288772, MED8, SZT2, HYI, HYI-AS1, KDM4A, ENSG00000284989, ST3GAL3, ENSG00000236200, ERI3, TMEM53,
ARMH1, PTCH2, ENSG00000226499, TOE1, MUTYH, TESK2, ENSG00000288208, PIK3R3, RAD54L, ENSG00000225779, DMBX1, EFCAB14, ENSG00000290081, STIL, ENSG00000235105, CDKN2C, FAF1, C1orf185, OSBPL9, NRDC, GLIS1, MRPL37, CYB5R5, SSBP3, ENSG00000287582,
PARS2, DHCR24, ENSG00000233203, AC096536.2, JUN, LOC101926907, ENSG00000290013, NFIA, USP1, UBE2U, DEPDC1, DEPDC1-AS1, LINC03102, CTH, ENSG00000230863, SAMD13, ENSG00000249237, SSX2IP, DNAI3, HS2ST1, SELENOF, LRRC8B, AL596214.1, LRRC8D, ENSG00000272931,
ZNF326, ENSG00000228175, TMED5, CCDC18, DBT, ENSG00000230287, PRPF38B, ENSG00000290126, STXBP3, GPSM2, CLCC1, WDR47, PSRC1, SORT1, PSMA5, RBM15, RBM15-AS1, CIMAP3, INKA2, INKA2-AS1, LRIG2, LRIG2-DT, MAGI3, DENND2C, LOC105378920,
TTF2, CD101-AS1, TRIM45, TENT5C, TENT5C-DT, WDR3, GDAP2, PHGDH, SRGAP2C, RUMY2, LIX1L-AS1, RBM8A, ENSG00000280778, ENSG00000289565, POLR3GL, ANKRD34A, TXNIP, LINC00624, H2AC20, H2BC21, BOLA1, H2AC21, MTMR11, ANP32E, RNU2-17P,
RPRD2, FALEC, ENSG00000203804, ENSG00000289457, ENSA, LOC112268239, GOLPH3L, ARNT, PIP5K1A, PSMD4, ZNF687, ZNF687-AS1, AL391069.1, RFX5, RFX5-AS1, POGZ, TDRKH, TDRKH-AS1, RORC, S100A1, S100A13, ILF2, SLC39A1, CREB3L4, CFAP141,
PBXIP1, SHC1, CKS1B, FLAD1, ZBTB7B, ENSG00000289103, EFNA4, EFNA4-EFNA3, FDPS, RUSC1, RUSC1-AS1, MSTO1, AL353807.2, ENSG00000203761, KHDC4, PMF1, PMF1-BGLAP, TSACC, CCT3, MIR9-1HG, MEF2D, ENSG00000288835, DUSP23, IGSF9, KCNJ10,
NHLH1, F11R, USP21, AL590714.1, PPOX, ENSG00000290115, TOMM40L, CFAP126, ENSG00000288670, FCGR2A, UAP1, ENSG00000259788, PBX1, AL356441.1, ENSG00000234142, CREG1, MPZL1, MPC2, DCAF6, ATP1B1, BLZF1, NME7, SLC19A2, Z99572.1, SCYL3,
GORAB, GORAB-AS1, METTL13, SUCO, AL139142.1, SLC9C2, DARS2, CENPL, STX6, IER5, ENSG00000289589, GLUL, RGS16, SMG7, SMG7-AS1, EDEM3, IVNS1ABP, HMCN1, LINC01036, RGS2, ASPM, NEK7, KIF14, KIF21B, AL358473.1,
TMEM9, MIR5191, LMOD1, TIMM17A, PTPN7, UBE2T, ENSG00000228288, AC098934.4, ACTG1P25, ENSG00000291234, TMEM183A, PPP1R15B, ENSG00000288934, TMCC2, NUAK2, NUCKS1, SLC41A1, ENSG00000286619, PM20D1, SLC26A9, RUMY1, SRGAP2, C1orf116, PFKFB2, YOD1,
CR1L, CD46P1, CD46, ENSG00000203709, ENSG00000289071, SLC30A1, ENSG00000288738, NEK2, NEK2-DT, DTL, INTS7, PPP2R5A, LINC02608, FLVCR1, FLVCR1-DT, VASH2, CENPF, AL450990.1, HLX, HLX-AS1, ENSG00000289142, DUSP10, MIA3, BROX, AIDA,
SEPTIN7P13, ENSG00000291068, NVL, LBR, SRP9, PYCR2, ENSG00000255835, H3-3A, ENSG00000272562, COQ8A, ZNF678, TRIM11, AL139288.1, H3-4, H2AC25, H2BC26, URB2, TAF5L, GALNT2, KCNK1, ENSG00000289305, AL357972.1, ARID4B, GGPS1, TBCE,
B3GALNT2, LYST, MTR, FH, ZBTB18, ENSG00000289055, ENSG00000289439, AL591848.3, ZNF695, ZNF670-ZNF695, ZNF670, ZNF669, ENSG00000286747, ENSG00000290683, ENSG00000229703, ZNF672, LARP4B, GTPBP4, AL359878.1, WDR37, IDI1, ADARB2-AS1, PITRM1, KLF6, ENSG00000288755,
AKR1E2, AKR1C1, U8, AKR1C2, AKR1C3, LOC124900291, NET1, GDI2, AL596094.1, ENSG00000240180, FBH1, ANKRD16, GATA3-AS1, DHTKD1, MCM10, PHYH, LOC105376419, FAM107B, DCLRE1C, ACBD7, ST8SIA6, SKIDA1, ARHGAP21, GPR158, MPP7,
ENSG00000282996, BAMBI, ENSG00000289412, KIF5B, Y_RNA, EPC1, FZD8, ENSG00000290535, SEPTIN7P9, LOC441666, LINC00839, LINC02633, HNRNPF, SNORD3J, ZWINT, LOC124902546, CDK1, DDX50, KIFBP, HK1, TSPAN15, LRRC20, DDIT4, DDIT4-AS1, ADK,
ENSG00000227271, RPS24, LINC00856, GHITM, WAPL, WAPL-DT, PANK1, KIF20B, AL157400.3, KIF11, AL358613.2, CEP55, SORBS1, TCTN3, TLL2, ARHGAP19, ARHGAP19-SLIT1, ZDHHC16, EXOSC1, MMS19, MORN4, PI4K2A, AVPI1, GOT1, GOT1-DT,
SLC25A28, ENSG00000260475, ENTPD7, AL133353.1, CWF19L1, SCD, ENSG00000231188, OLMALINC, ENSG00000289301, SLF2, AL138762.1, SFXN3, PDZD7, POLL, DPCD, LDB1, ELOVL3, GBF1, NFKB2, SLC68A1, ACTR1A, SUFU, TRIM8, ARL3, SFXN2,
ENSG00000166272, CNNM2, LOC107984265, PDCD11, ATP5MK, SFR1, CFAP43, PDCD4, ENSG00000203497, SHOC2, BBIP1, CCDC186, MIR2110, PDZD8, FAM204A, LINC00867, NANOS1, LINC03036, FGFR2, BUB3, OAT, AL731577.2, ENSG00000289280, MKI67, C10orf143,
LINC01164, PPP2R2D, LRRC27, B4GALNT4, TALDO1, RPLP2, PNPLA2, AP006623.1, BRSK2, KCNQ1OT1, ZNF195, STIM1, STIM1-AS1, AC090587.2, MIR4687, TRIM68, TRIM5, FHIP1B, CNGA4, EIF3F, DENND2B, AKIP1, ZNF143, ZNF143-AS1, EIF4G2,
LOC101928053, ZBED5, ZBED5-AS1, GALNT18, MICAL2, BTBD10, FAR1, ENSG00000254791, CYP2R1, SOX6, NUCB2, TMEM86A, E2F8, NAV2, ENSG00000270607, FANCF, LGR4, KIF18A, METTL15, ELP4, IMMP1L, PAX6, ENSG00000281880, ENSG00000254537, ABTB2,
CAT, HSD17B12, LINC02704, PRDM11, ENSG00000254497, LOC100507384, CRY2, PEX16, CHRM4, CKAP5, LRP4-AS1, ARFGAP2, PSMC3, FNBP4, ENSG00000254518, SEPTIN7P11, ZDHHC5, MED19, TMX2, TMX2-CTNND1, CTNND1, LPXN, ZFP91, ENSG00000255073, LOC102723575,
OSBP, ENSG00000255139, VPS37C, FADS1, MIR1908, FADS2, FADS3, BEST1, FTH1, ENSG00000279491, INCENP, AP002793.1, EEF1G, ENSG00000289562, TUT1, ENSG00000255508, MTA2, GANAB, SNORA57, CSKMT, ENSG00000255432, C11orf98, TTC9C, HNRNPUL2, HNRNPUL2-BSCL2,
ZBTB3, TAF6L, AP001160.2, STX5, STX5-DT, WDR74, RNU2-2, SPINDOC, STIP1, ENSG00000289486, TRPT1, NUDT22, DNAJC4, FKBP2, LOC114841035, BAD, GPR137, SF1, ENSG00000269038, EHD1, ATG2A, ARL2, ARL2-SNX15, TM7SF2, AP003068.1,
SYVN1, SPDYC, FRMD8, ENSG00000279243, AP000769.6, MAP3K11, SNX32, CFL1, YIF1A, B4GAT1-DT, MRPL11, DPP3, ENSG00000255517, CTSF, RBM14, RBM14-RBM4, RBM4, RBM4B, PC, SYT12, POLD4, AP003419.2, RAD9A, AIP, CDK2AP2,
ENSG00000289343, ENSG00000283257, NDUFS8, GLTC1, CHKA, ENSG00000255236, PPP6R3, CPT1A, TPCN2, LINC02953, PPFIA1, ENSG00000289074, DHCR7, DHCR7-DT, RNF121, XNDC1N, XNDC1N-ZNF705EP-ALG1L9P, NUMA1, LRRC51, LRTOMT, LAMTOR1, ARAP1, RAB6A, AP002770.1, PAAF1,
COA4, UCP2, AP003717.4, RNF169, SPCS2, XRRA1, GDPD5, SERPINH1, UVRAG, ENSG00000255507, EMSY, EMSY-DT, LINC02734, PRCP, DDIAS, PCF11, DLG2, TMEM126B, PICALM, CTSC, LOC101929174, LINC02756, MRE11, ANKRD49, CWC15,
KDM4D, SESN3, ENSG00000245552, FAM76B, CEP57, ENSG00000255376, CEP126, MSANTD4, AASDHPPT, KBTBD3, SLC35F2, RAB39A, ACAT1, AP002433.1, NPAT, ATM, C11orf65, EXPH5, DDX10, ENSG00000287245, CADM1, PCSK7, RNF214, CEP164, AP000892.1,
HYOU1, HMBS, H2AX, RNF26, LOC105369527, SC5D, HSPA8, AP000926.2, OR8A2P, NRGN, STT3A, ENSG00000149557, HYLS1, FOXRED1, SRPRA, LOC101929473, ENSG00000287426, APLP2, VPS26B, NCAPD3, GLB1L2, CCDC77, ADIPOR2, FKBP4, ENSG00000256030,
ITFG2-AS1, TULP3, PARP11, TIGAR, AC005845.1, NCAPD2, MRPL51, IFFO1, RNU6-781P, COPS7A, AC125494.3, ENSG00000288814, CDCA3, USP5, LRRC23, C12orf57, RNU7-1, LPCAT3, CLSTN3, AC018653.3, ENSG00000255977, CLEC4C, SLC2A14, M6PR, APOLD1,
ATF7IP, ENSG00000244573, ENSG00000290040, WBP11, C12orf60, RECQL, GOLT1B, AC087239.1, ENSG00000289928, ITPR2, MED21, PPFIBP1, ABCD2, YAF2, PPHLN1, AC004466.2, ENSG00000269514, KANSL2, DDX23, RND1, RHEBL1, LMBR1L, TUBA1C, ENSG00000258101, TROAP,
PRPF40B, FMNL3, TMBIM6, RACGAP1, TMT1A, ENSG00000289695, SLC11A2, LETMD1, TFCP2, SLC4A8, SLC4A8-AS1, SPRYD3, ESPL1, SP1, TARBP2, AC023509.3, ATF7, ATF7-NPFF, HOXC13, HOXC9, HOXC-AS1, HOXC6, CBX5, HNRNPA1, ENSG00000289154,
COPZ1, ENSG00000289854, NCKAP1L, PDE1B, ORMDL2, SARNP, CDK2, PMEL, AC025162.1, RAB5B, SUOX, RPL41, ESYT1, AC034102.6, MYL6, MYL6B-AS1, NABP2, COQ10A, CS, ENSG00000257303, PAN2, STAT2, GLS2, ENSG00000285528, ATP5F1B,
NEMP1, DDIT3, LOC128125814, ENSG00000287908, CTDSP2, LINC03235, MON2, LEMD3, LOC124902953, TMBIM4, HELB, CAND1, SAXO6, MDM2, FAABTP, KRR1, E2F7, ATP2B1, ATP2B1-AS1, AC126175.2, ENSG00000289605, BTG1, ENSG00000245904, EEA1, VEZT,
FGD6, METAP2, SNRPF, SNRPF-DT, TMPO, TMPO-AS1, SLC25A3, SCYL2, DEPDC4, GAS2L3, AC084398.2, AC079907.1, NUP37, PARPBP, HSP90B1, TTC41P, MIR3652, NFYB, TXNRD1, NOPCHAP1, TMEM263, TMEM263-DT, MTERF2, CRY1, AC078929.1,
FICD, LINC01498, UNG, MVK, MMAB, FAM222A, GLTP, AC007834.1, ATP2A2, ENSG00000289311, VPS29, RAD9B, ENSG00000278993, LINC01404, PHETA1, LINC02356, BRAP, ACAD10, ALDH2, TRAFD1, DDX54, RITA1, DRC10, TPCN1, LINC01234,
ENSG00000257476, TBX3, MED13L, AC079384.2, SPRING1, RNFT2, FBXW8, PEBP1, LINC00934, CCDC60, CIT, RPLP0, PXN-AS1, DYNLL1, NRAV, MLEC, CAMKK2, ANAPC5, RNF34, RHOF, LINC01089, LINC02985, MLXIP, ENSG00000256044, MPHOSPH9,
MTRFR, KMT5A, RILPL2, TCTN2, ATP6V0A2, AC073593.2, AC122688.2, ENSG00000280117, AC122688.5, ENSG00000256128, ENSG00000256906, ENSG00000256151, LINC01257, ENSG00000256209, ENSG00000279455, AC137590.2, EP400P1, ENSG00000256943, AC131212.1, CHFR, ENSG00000236617, MPHOSPH8, ZMYM5, AL355001.2, ZMYM2,
XPO4, RNF6, AL138966.2, WASF3, LNX2, ENSG00000186184, SLC46A3, SLC7A1, HMGB1, AL353648.1, HSPH1, FRY, AL138708.1, PDS5B, STARD13, AL627232.1, FOXO1, AKAP11, ESD, CAB39L, SETDB2, EBPL, ATP7B, ALG11, CKAP2,
CKAP2-DT, DIAPH3, TDRD3, PCDH9, BORA, MZT1, KLF5, SLAIN1, MIR3665, SPRY2, MIR17HG, GPR180, DNAJC3, DNAJC3-DT, MBNL2, AL442067.3, IPO5, ENSG00000260992, ENSG00000280734, TMTC4, ENSG00000289594, TPP2, BIVM, POGLUT2, BIVM-ERCC5,
EFNB2, IRS2, AL162497.1, F10, CCNB1IP1, OSGEP, APEX1, PNP, METTL17, HNRNPC, CHD8, TOX4, RAB2B, RBM23, ENSG00000237054, ENSG00000280129, ACIN1, C14orf119, SLC7A8, HOMEZ, BCL2L2, PPP1R3E, NGDN, PCK2, NRL,
DCAF11, EMC9, RNF31, PSME2, ENSG00000259529, TINF2, ENSG00000289979, NFATC4, NOVA1, NOVA1-DT, RPS27AP4, FOXG1, ARHGAP5, ENSG00000258655, SPTSSA, INSM2, BRMS1L, AL162311.3, MBIP, AL132857.1, PAX9, PNN, PNN-AS1, DORIP1, ENSG00000258633,
FKBP3, FANCM, RPL36AL, MGAT2, L2HGDH, DMAC2L, RTRAF, TXNDC16, GPR137C, STYX, AL365295.1, CDKN3, CGRRF1, GCH1, DLGAP5, PSMA3, ARID4A, PSMA3-AS1, SIX1, SIX4, HIF1A, ENSG00000258777, PPP2R5E, ENSG00000261242, WDR89,
LOC105370532, ESR2, AL161756.1, MTHFD1, ENSG00000234911, FUT8, ENSG00000276116, LINC02290, GPHN, PALS1, RDH11, ZFYVE26, RAD51B, ACTN1, ACTN1-DT, ENSG00000280073, ENSG00000259033, MAP3K9, MAP3K9-DT, DPF3, ENSG00000133961, COQ6, FAM161B, ALDH6A1, LIN52,
NPC2, ISCA2, RPS6KL1, EIF2B2, ACYP1, AF111167.1, ENSG00000289340, TTLL5, ERG28, POMT2, GSTZ1, SPTLC2, STON2, SEL1L, LINC01467, ENSG00000283627, EFCAB11, ENSG00000259053, ENSG00000275198, LINC00642, LINC02317, LINC02321, RPS6KA5, ATXN3, DICER1,
DICER1-AS1, GLRX5, SNHG10, AL137786.2, VRK1, CCNK, SETD3, YY1, ENSG00000258982, SLC25A29, WARS1, WDR25, PPP2R5C, ENSG00000259088, AL118558.3, ENSG00000289482, ZNF839, ANKRD9, RCOR1, EIF5, ENSG00000291313, MARK3, CKB, ZFYVE21, XRCC3,
AHNAK2, CDCA4, PACS2, BRF1, TEDC1, ENSG00000291258, FMN1, LOC105370759, FSIP1, LOC105370941, BMF, DISP2, ENSG00000289148, BAHD1, CCDC32, RPUSD2, GCHFR, CHAC1, EXD1, CHP1, OIP5, NUSAP1, MAPKBP1, EHD4, PLA2G4E-AS1,
CAPN3, SNAP23, TTBK2, TP53BP1, MAP1A, PDIA3, CATSPER2P1, SERF2, MFAP1, TERB2, SLC28A2-AS1, AC051619.11, BLOC1S6, ENSG00000260170, AC090527.3, CEP152, ENSG00000259700, ATOSA, DNAAF4, DNAAF4-CCPG1, RFX7, MNS1, LINC03065, CCNB2, BNIP2,
AC087612.1, RAB8B, PCLAF, ENSG00000259316, PIF1, AC013553.3, RASL12, KBTBD13, SLC24A1, INTS14, DENND4A, TIPIN, MAP2K1, SMAD6, ANP32A, KIF23, KIF23-AS1, RPLP1, ENSG00000245750, TLE3, CELF6, ENSG00000273025, NPTN, AC090826.2, ARID3B,
ENSG00000275527, SCAMP2, PRMT2IP, SIN3A, IMP3, AC105020.6, ETFA, ISL2, RCN2, TSPAN3, ACSBG1, HYKK, ZFAND6, MIR4514, MEX3B, WHAMM, AC103876.1, SH3GL3, ZSCAN2, SEC11A, KLHL25, AEN, ENSG00000260123, POLG, POLG-DT,
TICRR, ENSG00000214433, BLM, CRTC3-AS1, RCCD1, ENSG00000258384, ENSG00000272888, ENSG00000288872, CHD2, MIR3175, ENSG00000259702, NR2F2-AS1, NR2F2, ENSG00000251209, AC024651.2, ARRDC4, PGPEP1L, SYNM, ENSG00000259475, LINS1, ASB7, CHSY1, SELENOS, POLR3K, SNRNP25,
JMJD8, RPUSD1, CHTF18, UBE2I, AC120498.9, BAIAP3, UNKL-AS1, CRAMP1, IFT140, JPT2, NUBP2, SPSB3, HAGH, FAHD1, RPS2, ENSG00000255198, ENSG00000255513, SNORA78, TRAF7, SNORD60, SNHG19, ENSG00000281010, PGP, CCNF, CEMP1,
MIR3178, ENSG00000260565, FLYWCH2, ENSG00000289222, PAQR4, ENSG00000289281, ZNF213, ZNF213-AS1, LINC00921, ENSG00000290183, ZNF263, ZNF174, ZSCAN32, NAA60, ENSG00000263212, NUDT16L1, DNAAF8, ANKS3, ZNF500, ROGDI, UBN1, GLYR1, ENSG00000261811, ABAT, AC087190.2,
HAPSTR1, RNA5SP404, ATF7IP2, DEXI, RMI2, LOC105371083, ZC3H7A, AC010654.1, MIR193BHG, ENSG00000280283, ARL6IP1, ENSG00000260342, SMG1, ENSG00000260352, TMC5-AS1, GDE1, ACSM3, METTL9, OTOA, UQCRC2, AC092119.2, CDR2, CDR2-DT, LOC112268176, PLK1,
PRKCB, ENSG00000262587, LCMT1P1, LCMT1, LCMT1-AS1, NSMCE1, NSMCE1-DT, KATNIP, GTF3C1, XPO6, ATXN2L, AC145285.6, ATP2A1, ATP2A1-AS1, KIF22, PAGR1, ENSG00000281348, SEZ6L2, ASPHD1, TBC1D10B, ZNF771, DCTPP1, ZNF768, ENSG00000278922, ZNF688,
AC002310.2, ZNF785, AC093249.2, ZNF689, ENSG00000289491, ENSG00000288983, PRR14, FBRS, PHKG2, CTF1, SETD1A, VKORC1, ENSG00000255439, KAT8, AC135050.5, TGFB1I1, ENSG00000280132, AC074050.2, CLUHP3, KRABD5, ZNF267, SHCBP1, VPS35, ORC6, PHKB,
ITFG1, AC026470.2, CBLN1, SYNAGE, ENSG00000262950, AC007861.2, AC007603.1, NKD1, CYLD, CYLD-AS1, MIR3181, LINC02128, CHD9, LINC02169, OGFOD1, NUDT21, NUP93, NUP93-DT, HERPUD1, RSPRY1, PSME3IP1, ARL2BP, CCDC102A, KATNB1, ENSG00000288753,
CNOT1, ENSG00000245768, PDP2, ENSG00000288854, MATCAP1, ACD, PARD6A, TSNAXIP1, RANBP10, NRN1L, PSKH1, ENSG00000289991, DPEP2, ENSG00000289618, NFATC3, PLA2G15, CYB5B, NQO1, NQO1-DT, AARS1, DDX19B, DHX38, TXNL4B, ZFHX3-AS1, LINC01572,
RFWD3, TMPOP2, WDR59, BCAR1, TMEM170A, ENSG00000261717, ENSG00000291051, TMEM231, MON1B, ENSG00000278862, LOC112268165, LINC01229, MAFTRR, GCSH, ENSG00000260643, ENSG00000284512, GAN, ENSG00000289067, CMIP, MLYCD, ADAD2, MEAK7, COTL1, LINC02139, AC092275.1,
FOXC2, C16orf95, C16orf95-DT, ZCCHC14, ZCCHC14-DT, MIR5189, MVD, SNAI3-AS1, RPL13, ENSG00000200084, SPATA2L, FANCA, TUBB3, AC092143.2, PRDM7, ENSG00000262434, RPA1, SMYD4, MNT, EMC6, TAX1BP3, CAMKK1, ARRB2, SPAG7, AC004771.4,
NUP88, RPAIN, DERL2, MIS12, PIMREG, SLC16A13, DLG4, SLC2A4, NEURL4, ENSG00000224647, NLGN2, TMEM256, ENSG00000262481, CHRNB1, EIF4A1, ENSG00000264772, FXR2, SHBG, SAT2, WRAP53, TP53, ENSG00000288748, ENSG00000288929, RNF227, PER1,
BORCS6, AURKB, SLC25A35, MYH10, ELAC2, TEKT3, TTC19, ZSWIM7, UBB, SNHG29, ENSG00000277108, MPRIP, AC104024.4, COPS3, ENSG00000290056, GID4, ATPAF2, MIEF2, SHMT1, PRPSAP2, ENSG00000289213, B9D1, MAPK7, ENSG00000233098, CCDC144NL,
ENSG00000289453, MAP2K3, AC129926.2, TMEM97, PIGS, PROCA1, RPL23A, SNORD42B, FAM222B, MIR451B, MIR451A, MYO18A, CPD, ENSG00000264538, ENSG00000290928, RAB11FIP4, AC007923.1, SUZ12, RHOT1, LNCMB1, ENSG00000265125, CCT6B, ZNF830, ENSG00000267321, LASP1NB,
ENSG00000280177, FBXL20, AC005288.1, MED24, CDC6, RARA, ENSG00000287644, TOP2A, KRT19, EIF1, JUP, NT5C3B, ACLY, RAB5C, ENSG00000267261, ENSG00000267658, STAT3, CAVIN1, NAGLU, ENSG00000266929, MLX, PSMC3IP, AC067852.5, PLEKHH3, CNTD1,
COA3, BRCA1, NBR1, ENSG00000267002, ETV4, MPP2, ATXN7L3, RUNDC3A, GRN, FZD2, KIF18B, ENSG00000267334, NMT1, DCAKD, ACBD4, HEXIM1, AC142472.1, HEXIM2, ENSG00000224505, ENSG00000262879, KPNB1, KPNB1-DT, SCRN2, SP2, ENSG00000264920,
PNPO, ENSG00000234494, ENSG00000263798, CDK5RAP3, NFE2L1, NFE2L1-DT, SNX11, AC036222.1, HOXB2, HOXB-AS1, HOXB3, HOXB4, HOXB6, HOXB7, HOXB9, HOXB13, TTLL6, ATP5MC1, PHOSPHO1, FLJ40194, ZNF652, AC006487.2, SLC35B1, AC015795.1, FAM117A,
KAT7, PDK2, CACNA1G, TOB1, TOB1-AS1, SPAG9, MMD, COIL, AC003950.1, TSPOAP1, TSPOAP1-AS1, MTMR4, ENSG00000289147, PRR11, SKA2, YPEL2, LOC100996660, AC025048.7, USP32, PPM1D, BCAS3, BRIP1, MED13, ENSG00000289293, ACE,
ENSG00000264813, DCAF7, ENSG00000288894, MAP3K3, SNORD104, SNHG25, SNORA50C, ENSG00000281311, TEX2, DDX5, CEP95, RGS9, RPL36AP48, AC007448.3, LOC124904047, KPNA2, WIPI1, PRKAR1A, KCNJ2, KCNJ2-AS1, LINC02074, NHERF1, ENSG00000266036, MIR3615, NAT9,
SLC38A12, FDXR, CDR2L, ATP5PD, KCTD2, JPT1, SUMO2, SLC25A19, GRB2, ENSG00000265342, TMEM94, RECQL5, SAP30BP, H3-3B, WBP2, FOXJ1, RNF157-AS1, RNF157, UBALD2, PRCD, LOC105274304, MFSD11, SRSF2, TNRC6C, TK1,
AFMID, ENGASE, CBX2, CBX8, AC127496.5, BAIAP2, BAIAP2-DT, CEP131, TEPSIN, NDUFAF8, SLC38A10, RENO1, BAHCC1, ENSG00000278200, ENSG00000289140, CCDC137, OXLD1, HGS, ARL16, P4HB, ANAPC11, ALYREF, PCYT2, MAFG, MAFG-AS1,
PYCR1, LRRC45, CENPX, DCXR, DCXR-DT, FASN, AC132872.1, LINC01970, NARF, NARF-AS2, FOXK2, RAB40B, ENSG00000289945, ANKRD12, NDUFV2-AS1, AC006238.1, ENSG00000260302, CEP192, ENSG00000266969, ZNF519, SLC35D4, TAF4B, ZNF397, TPGS2, KIAA1328,
KATNAL2, SMAD2, C18orf32, AC100778.3, MIR1539, LIPG, ACAA2, SCARNA17, ENSG00000252139, ENSG00000267322, ME2, MEX3C, NARS1, LMAN1, RELCH, PIGN, ZCCHC2, VPS4B, CYB5A, ADNP2, MIER2, TPGS1, ENSG00000266933, POLRMT, FGF22,
PTBP1, CNN2, GPX4, STK11, MIDN, ENSG00000288704, CIRBP, CIRBP-AS1, FAM174C, PWWP3A, APC2, REEP6, PCSK4, PLK5, AC027307.1, MBD3, REXO1, MKNK2, AP3D1, OAZ1, ENSG00000273734, GADD45B, SLC39A3, ENSG00000267001, ZNF555,
ZNF556, ZNF57, ZNF77, ENSG00000288906, TLE6, GNA11, LOC105372244, DOHH, MFSD12, AC005786.2, HMG20B, CACTIN, PIP5K1C, ENSG00000267148, DAPK3, PIAS4, ZBTB7A, CREB3L3, YJU2, ENSG00000280247, MPND, CHAF1A, HDGFL2, AC011498.1, PLIN5,
TIPE1, FEM1A, AC005523.1, PLIN3, UHRF1, KDM4B, PTPRS, RFX2, MLLT1, ALKBH7, KHSRP, SLC25A23, ENSG00000269546, TRIP10, GPR108, MIR6791, ENSG00000269761, XAB2, PET100, ENSG00000268400, TIMM44, AC010336.8, ELAVL1, ENSG00000289255, KANK3
